# DROPERIDOL

Organism: Homo sapiens
Source: Probes & Drugs

Targets (4):
- FTL (ferritin light chain): biochemical pActivity 4.45
- KMT2A (lysine methyltransferase 2A): biochemical pActivity 4.7
- MEN1 (menin 1): biochemical pActivity 4.7
- PMP22 (peripheral myelin protein 22): biochemical pActivity 4.12
